Floating-Harbor syndrome
Homo sapiens, Enrichr library Rare Diseases AutoRIF Gene Lists

Set type: genes associated with a disease
Resource: https://amp.pharm.mssm.edu/geneshot/

Genes (18):
APOE, ARPIN, ATRX, CREBBP, EP300, FH, FIGN, IGF1R, MYO1F, PELO, PKD1, PKD2, RAD50, RAD51, RASIP1, SCD, SIRPA, SRCAP
